# ESCRT-0 complex

Organism: Bos taurus
Source: Gene Ontology annotations
Aspect: cellular component
Evidence codes: IEA electronic annotation

A protein complex required for the recycling of Golgi proteins, formation of lumenal membranes and sorting of ubiquitinated proteins into those membranes. This complex includes Vps1p and Hse1p in yeast and the Hrs and STAM proteins in mammals.

Genes annotated directly (2):
- STAM2 (signal transducing adaptor molecule 2): part of, IEA
- STAM (signal transducing adaptor molecule): part of, IEA

Identifier: GO:0033565
Synonyms: Hrs/STAM complex; Vps27p-Hse1p complex
Parent terms: is a ESCRT complex
